Gene list: periodic paralysis (finding)
Species: Homo sapiens
Database: Enrichr library DisGeNET
Set type: genes associated with a disease
Resource: https://www.disgenet.org

Genes (15):
KCNA5, KCNA3, RYR1, KCNE3, PRKAA1, HLA-DRB1, CLDN19, CACNA1C, PRKAB1, KCNJ2, SCN4A, FAH, SLC4A1, KCNJ18, PRKAA2
